Organism: Rattus norvegicus
Source: TISSUES (Jensen lab), knowledge channel; confidence from 1 to 5
Aspect: BrendaTissueOBO

Genes annotated directly (3):
- Rhd (Rh blood group, D antigen): confidence 4, UniProtKB-RC
- Grn (granulin precursor): confidence 4, UniProtKB-RC
- Rhag (Rh-associated glycoprotein): confidence 4, UniProtKB-RC

Further genes annotated to more specific terms (1):
Alb

Term: bone marrow
The soft, fatty, vascular tissue that fills most bone cavities and is the source of red blood cells and many white blood cells.
Identifier: BTO:0000141
Parent terms: part of skeletal system
Child terms with annotated genes: plasma cell (1); bone marrow cell (1)
